autosomal recessive nonsyndromic deafness 23
Xenopus tropicalis, Alliance of Genome Resources disease annotations

An autosomal recessive nonsyndromic deafness that is characterized by prelingual onset with severe to profound, stable hearing loss and has material basis in mutation in the PCDH15 gene on chromosome 10q21.

Identifier: DOID:0110481
Synonyms: autosomal recessive deafness 23; AUTOSOMAL RECESSIVE NONSYNDROMIC HEARING LOSS 23; DFNB23
Parent terms: is a autosomal recessive nonsyndromic deafness
Evidence codes: IEA electronic annotation

Associated genes (1):
- pcdh15 (protocadherin-related 15): implicated via orthology, IEA based on PCDH15 (Hsa), Pcdh15 (Mmu)
